GO term: L-histidine transport
Species: Canis lupus familiaris
Database: Gene Ontology annotations
Description: The directed movement of a L-histidine into, out of or within a cell, or between cells, by means of some agent such as a transporter or pore.
Identifier: GO:1902024
Parent terms: is a aromatic amino acid transport; is a basic amino acid transport; is a L-amino acid transport
Aspect: biological process
Evidence codes: IEA electronic annotation

Genes annotated directly (2):
- SLC7A5 (solute carrier family 7 member 5): involved in, IEA
- SLC3A2 (solute carrier family 3 member 2): involved in, IEA
